Gene list: MP_ABNORMAL_MIDBRAIN_DEVELOPMENT
Species: Mus musculus
Database: MSigDB 2026.2.Mm, Mammalian Phenotype Ontology
Description: anomaly in the formation of or the patterning of the part of the brainstem developing from the middle of the three primary cerebral vesicles of the embryo
Exact source: MP:0003864

Members (67):
Actr5 Alg10 Ankmy2 Apaf1 Atp1b3 Bmp4 C2cd3 Cab39 Chchd1 Creld1 Ctbp2 Det1 Dsp Egr1 Emsy En1 Ephb4 Erbb3 Faf2 Fhod3 Foxo1 Gbx2 Glmn Gnb1l Got2
Grhl2 Hibch Ift43 Ift52 Ift57 Ift88 Intu Ipo9 Junb Lipt2 Mdh2 Mid1 Ndufaf8 Ndufb5 Nr4a2 Nr6a1 Otx2 Pax3 Pcgf1 Pcnp Pigq Pole2 Ppp1r35 Rad9a Rest
Rgl1 Rybp Sass6 Slc30a9 Slc35b4 Slc39a4 Sptan1 Ssbp3 Sufu Tcof1 Tecr Tmem67 Ttbk2 Uggt1 Uqcc3 Vangl2 Wnt1
